GO term: 1-phosphatidylinositol-3-phosphate 4-kinase activity
Species: Schizosaccharomyces pombe
Database: Gene Ontology annotations
Description: Catalysis of the reaction: a 1-phosphatidyl-1D-myo-inositol 3-phosphate + ATP = a 1-phosphatidyl-1D-myo-inositol 3,4-bisphosphate + ADP + H+.
Identifier: GO:0052811
Synonyms: phosphatidylinositol 3-phosphate 4-kinase activity
Parent terms: is a phosphatidylinositol kinase activity
Aspect: molecular function
Evidence codes: IMP mutant phenotype

Genes annotated directly (1):
- its3 (1-phosphatidylinositol-4-phosphate 5-kinase): enables, IMP (part of phosphatidylinositol phosphate biosynthetic process) PMID:15249580
